Organism: Mus musculus
Source: ChIP-Atlas target genes
Method: ChIP-seq peaks within 1 kb of the transcription start site, averaged over public experiments; at most 1,000 genes are listed

Genes ranked by mean peak score (356):
Copz1, Tmem129, Tacc3, Usp37, Cnot9, Dazap1, Fbxl19, Exosc8, Alg5, Hint2, Calu, Rps29, Synj1, Dct, Enpp4, Ndufb7, Hk1, Pou2f1, Itpk1, Pts, Anks3, Dnaaf8, Tomm40, Foxk2, Fbrs,
BC004004, Ccdc107, Mrpl34, Abhd8, Ncam1, Phf7, Bap1, Dnajc11, Cdk8, Rdm1, 9430038I01Rik, Hsph1, Rfx4, Fasn, M6pr, Zswim8, Tprn, Abcc10, Gucy1b2, Zfhx2, Wtap, Ndufs8, Dedd, Zfp568, Map2k6,
Usp32, Mindy2, Mcrip1, Esco1, Map4, Col25a1, Asmt, Rbm39, Pspc1, Hjurp, A730008H23Rik, Nwd1, Zfat, Chodl, Ppp1r12b, Pcbp2, Tti1, Siva1, Rprd1b, Rsad1, Phc2, Zfp128, Zfp787, Lcorl, Ube2f,
Rnf5, Kiz, Hes6, Glul, Fxr2, Wdr1, Hmgxb3, Gfod1, Tom1l2, Tex14, Drc3, Cwc22, Dele1, Slc66a2, Osbp, Gadd45a, Cetn4, Bbs12, Zfp119b, Msra, Lgals12, Hacl2, Anapc15, Tomm40l, Apoa2,
Ap2s1, Afg3l2, Txlna, Timm13, Pla2g6, Akap8l, Txnl4b, Rpl34-ps1, Rpl34, Rcan1, Dhx38, Ctnna3, P4hb, Armc8, Ypel1, Hspe1, Hspd1, Cnot1, Acot10, Dpf1, Letm1, Tada1, Ctbp1, Stk11, Sbk1,
Nrep, Mvb12a, Siral2, Zfp322a, Pafah2, H4c14, Fubp3, Ddx42, Ccdc47, Bltp2, Gcc2, Fam20b, Apbb2, Sfxn5, Pbld2, Palmd, Ndufb4, Hnrnph3, Hmgn1, Acsf3, Acadm, Rpl7, Rdh10, N4bp2l2, Sv2b,
Sp2, Zswim6, Zfp623, Rab40c, Mn1, Ephb1, Entpd7, Vcp, Shld1, Gstm7, Urgcp, Ube2s, Map3k14, Rgs13, Psat1, Pabpn1, Fabp7, Cox5a, Ankrd10, Tma7, Ccdc51, Napa, Ankrd39, Zfp384, Cyp7b1,
Arhgap15, Tssc4, Pdxk, Nckap5, Lman2, Gm2237, Egr1, Zpr1, Slc11a2, Oxnad1, Mettl23, Keap1, Dph3, Zfp513, Txndc12, Parp6, Nabp2, Gpat4, Btf3l4, Ube2n, Med14, Usp4, Tyk2, Stt3b, Mlc1,
Dusp12, Wdr89, Trmt2a, Tdp2, Ranbp1, Fam185a, Ccdc146, Acot13, Zfp764l1, Cox5b, Bcl11a, Ankrd6, Shc1, Cks1b, Baz1b, Gpr155, Echdc1, Abcd4, Zfp446, Thap4, Pnpla7, Mrpl41, Krcc1, Cox20, Atg4b,
Lingo2, Scoc, Ints3, Fam193a, Cox8a, Zfp959, Slc31a2, Rcc1, Myh14, Ccny, Xrcc4, Tmem167, Snx11, Lsm1, Hmbs, Bag4, Ube2q1, Tomm70a, Sox11, Sh2b1, Rnf111, Nudt9, Mrps28, Hlcs, Dcaf15,
Uqcc6, Tbcb, Rab8a, Polr2i, Mlycd, Dcaf11, Zfyve28, Spice1, Ppp1ccb, Ppp1cc, Pdp1, Mbd6, Cfap99, Cenatac, Zfp112, Krtap16-3, Chkb, Atp6v1e2, Zfp689, Msl2, Kctd9, Fis1, Cdca2, Srfbp1, Pipox,
Myh8, Bcl10, Amacr, Zfp607b, Zbtb22, Spg7, Tsn, Slc35f4, Slc2a8, Slc16a10, Man2a2, Cdpf1, Usp54, Prdm8, Dennd4b, Dync2i1, Nr2c2, Nkd1, Exosc4, Cep135, Ssrp1, Hdac9, Vrk1, Commd6, Bsn,
Angel2, Sowahc, Septin10, LOC100861969, Cdk20, Zfp1, Mreg, Med11, Lonp2, Ifnar1, Mxd3, Ccnl1, Rrm2b, Slc67a2, Atp5f1e, Atl3, Zfp715, Tob1, Rrp8, Ilk, Spag9, Hivep1, Zfp335, Optc, Mvd,
Axin2, Tsc22d1, Kdm2a, H3c6, Mtmr10, Kdelr2, Ccdc149, Auts2, Vdac1, Phf13, Pcyox1l, Toe1, Nfx1, Mutyh, Fkbp5, Mettl25b, Ppp1r14b, Isg20l2, Acot6, Ubp1, Elovl5, Zfp51, Dgkz, Scly, Prickle2,
Naglu, Kansl1l, Akr1b1, Npc1, Tmod2, Reck

Factor: Rbbp7 (retinoblastoma binding protein 7, chromatin remodeling factor)
